Rflnb
Mus musculus, miEAA, miRTarBase mature

microRNAs (12):
mmu-miR-329-3p mmu-miR-362-3p mmu-miR-466f-3p mmu-miR-466i-3p mmu-miR-466q mmu-miR-467f mmu-miR-669c-3p mmu-miR-677-5p mmu-miR-6951-3p mmu-miR-7013-3p mmu-miR-7078-3p mmu-miR-7116-3p
